# positive regulation of peptide hormone secretion

Organism: Homo sapiens
Source: Harmonizome dataset GO Biological Process Annotations
Set type: biological process
Association: gene-biological process associations from curated gene annotations
Measurement: association by literature curation

Any process that increases the rate, frequency, or extent of the regulated release of a peptide hormone from secretory granules. (Gene Ontology, GO_0090277)

Genes (67):
- DRD2 (dopamine receptor D2)
- PPARD (peroxisome proliferator activated receptor delta)
- GIPR (gastric inhibitory polypeptide receptor)
- INS (insulin)
- ISL1 (ISL LIM homeobox 1)
- JAK2 (Janus kinase 2)
- PFKFB2 (6-phosphofructo-2-kinase/fructose-2,6-biphosphatase 2)
- PSMD9 (proteasome 26S subunit, non-ATPase 9)
- SOX4 (SRY-box transcription factor 4)
- TRH (thyrotropin releasing hormone)
- UCN (urocortin)
- FGB (fibrinogen beta chain)
- NKX6-1 (NK6 homeobox 1)
- PHPT1 (phosphohistidine phosphatase 1)
- AACS (acetoacetyl-CoA synthetase)
- PRKCE (protein kinase C epsilon)
- GHRL (ghrelin and obestatin prepropeptide)
- CRH (corticotropin releasing hormone)
- OXCT1 (3-oxoacid CoA-transferase 1)
- PAX6 (paired box 6)
- CLTRN (collectrin, amino acid transport regulator)
- GHRH (growth hormone releasing hormone)
- ARRB1 (arrestin beta 1)
- CD38 (CD38 molecule)
- NR0B2 (nuclear receptor subfamily 0 group B member 2)
- GHRHR (growth hormone releasing hormone receptor)
- ILDR1 (immunoglobulin like domain containing receptor 1)
- SLC30A8 (solute carrier family 30 member 8)
- BAD (BCL2 associated agonist of cell death)
- HIF1A (hypoxia inducible factor 1 subunit alpha)
- NLGN2 (neuroligin 2)
- ADCYAP1 (adenylate cyclase activating polypeptide 1)
- PCK2 (phosphoenolpyruvate carboxykinase 2, mitochondrial)
- SERP1 (stress associated endoplasmic reticulum protein 1)
- CAPN10 (calpain 10)
- GPER1 (G protein-coupled estrogen receptor 1)
- SRI (sorcin)
- RASL10B (RAS like family 10 member B)
- GPLD1 (glycosylphosphatidylinositol specific phospholipase D1)
- MYRIP (myosin VIIA and Rab interacting protein)
- C2CD2L (C2CD2 like)
- RAB8B (RAB8B, member RAS oncogene family)
- TNFSF11 (TNF superfamily member 11)
- PPP3CB (protein phosphatase 3 catalytic subunit beta)
- RBP4 (retinol binding protein 4)
- IRS2 (insulin receptor substrate 2)
- TARDBP (TAR DNA binding protein)
- BLK (BLK proto-oncogene, Src family tyrosine kinase)
- GIP (gastric inhibitory polypeptide)
- UCN3 (urocortin 3)
- PLA2G6 (phospholipase A2 group VI)
- GJA1 (gap junction protein alpha 1)
- GCG (glucagon)
- STX4 (syntaxin 4)
- GLUL (glutamate-ammonia ligase)
- GLUD1 (glutamate dehydrogenase 1)
- GCK (glucokinase)
- PDX1 (pancreatic and duodenal homeobox 1)
- OGA (O-GlcNAcase)
- GPR68 (G protein-coupled receptor 68)
- TCF7L2 (transcription factor 7 like 2)
- FGG (fibrinogen gamma chain)
- C1QTNF12 (C1q and TNF related 12)
- PFKM (phosphofructokinase, muscle)
- MCU (mitochondrial calcium uniporter)
- DOC2B (double C2 domain beta)
- FGA (fibrinogen alpha chain)

Link: http://amigo.geneontology.org/amigo/term/GO:0090277
